# transmembrane receptor protein tyrosine kinase activator activity

Organism: Drosophila melanogaster
Source: Gene Ontology annotations
Aspect: molecular function
Evidence codes: IBA biological aspect of ancestor; IDA direct assay; ISS sequence or structural similarity

Binds to and increases the activity of a transmembrane receptor protein tyrosine kinase.

Genes annotated directly (1):
- jeb (jelly belly): enables, IDA PMID:14523446; IBA

Genes annotated directly: enables, ISS (4):
CG41520 CG31832 CG1791 CG9593

Identifier: GO:0030297
Parent terms: is a protein tyrosine kinase activator activity; is a signaling receptor activator activity
